MAFG (MAF bZIP transcription factor G)
Homo sapiens, ChEA3 tissue library, pancreas

Content: genes co-expressed with the factor in samples of this tissue

Co-expressed genes (300):
DDX39BP2, MYADML2, ERVV-1, NFKBIB, SAMD4B, KLHL21, NTSR2, WNT9A, NPLOC4, PPP6R1, UBE2M, BLID, H2BC16P, IGLJCOR18, GNA12, DRAP1, SRRT, UBE2S, OSGIN1, SLC66A2, VN1R96P, SUPT5H, SLC25A22, CTD-2021A8.3, RIC8A,
TRBV20OR9-2, ASB1, FBXO27, FBXO47, CYB5R2, CSNK1D, REPIN1, PHRF1, RP11-561N12.5, KCTD5, DYRK1B, FBRS, TRIM28, RP11-613E4.4, KLC2, TP53TG3B, CCNP, AL590763.5, PAF1, KEAP1, MED29, PLEKHM2, H3P4, C10orf90, YKT6,
U2AF2, CCDC137, DOHH, SSX4, SSX4B, RP11-411G2.1, SGTA, B3GAT3P1, CEND1, RP11-110I1.5, HMGB3P24, TESK1, ACP7, AC073135.3, MAP3K10, CNTROB, UBN1, FBXO17, CSH2, ZNF598, RFPL4A, EIF3B, CH507-42P11.2, ZNF546, RP11-88I21.1,
IL5, RP11-38J22.2, UNKL, FLYWCH1, NRIP3, RNF216, ZNF787, NUP98, RP11-1212A22.4, HMX2, RBMXL2, ZNRF4, POLR2A, SLC4A2, AC005077.14, KCNF1, RP11-126O22.1, LEMD2, STRA8, CRIPTOP7, OTUB2, ZNRF2P1, FBL, SLC66A1, MUS81,
PSMC4, EBLN1, BAG3, RPLP0P1, CARD18, ZFYVE27, ZNF446, AKT1S1, DGCR8, RP13-766D20.1, G6PD, CTB-14A14.2, GET4, CGAS, RUSC2, KRT32, MGAT1, RAB11FIP3, PGS1, SPNS1, KHSRPP1, OLFM5P, RBM24, MCOLN1, NCDN,
HHIPL2, NLRP4, RRP12, CTTN, AKT2, ARHGDIA, FIZ1, CARS1, FAM43A, AGAP3, AIFM2, RP11-501C14.7, AC138969.4, HMX3, RP11-439M15.1, HOXC11, KIF25, ZBTB17, SDF4, CTD-2021A8.2, HERC2P11, PIM3, PHF1, BET1L, RPUSD1,
MAPK11, RNH1, CLCN7, GNA11, PKD1P6, DVL1, DNAJC5, CTDP1, RPS6P8, FOXO1B, FBXO10, CHRNA10, KCNH4, KDM2A, DPY19L2P1, ZNF628, CALR3, ZNF780B, DVL2, HPS1, SMPD4, UPF1, CABLES1, UBQLNL, CUEDC1,
MYADM, GFOD3P, GLIS2, CHPF2, IL31RA, TPX2, KLF16, CEP55, JMJD6, SQSTM1, UAP1L1, HMGB3P13, RP11-125H8.1, VPS37B, NPIPB7, B4GALNT1, TOLLIP, ZNF316, INTS15, SLC25A10, ASB5, MAP7D1, RP11-146E13.5, SH2D5, C1QTNF2,
SCYL1, TMEM222, RP11-679I18.4, RELA, SIRT7, RP3-467N11.2, TRIM3, OOEP, USP36, AP5B1, ATAD3B, HMOX1, EID2, RP11-1137G4.4, RNF126, RTN4, SLC38A12, MBD3, SLC10A3, SBK3, AP3D1, GDI1, SF3B4, UBE2J2, VAX1,
RUSC1, IRAK1, FBXL16, SKI, AMDHD2, DDX43, SNX8, TRAPPC14, SETD1B, EEIG1, ATG9A, MAP3K14, MAEA, AL450992.6, HGS, TIMM50, RELL2, RP11-495P10.9, TJAP1, EIF4G1, WHRN, TBC1D10B, SETD1A, RBM14, ABTB2,
NPIPA1, BARX1, CRAMP1, EMD, SMG5, AP5Z1, LMNA, ATF5, UBE2O, BTG4, XAB2, RAVER1, SART1, ATP8B3, CLTA, FAM50A, NAA60, AXIN1, RP11-360D2.1, IL18, TAOK2, RP11-100G15.12, PKD1, SLC25A20P1, DEFB115,
IFIT1P1, ZNF513, RPTOR, RAI1, PHLDA2, BAHD1, AC090505.5, ALYREF, LRWD1, FZD9, RP11-126O22.7, HMGXB3, ARMC5, MEPCE, REXO1, ARHGEF11, ZAR1L, C19orf47, MYH15, DHX37, TMUB1, GIT1, RHOG, DGKZ, THAP4
